# RNA polymerase III transcription regulatory region sequence-specific DNA binding

Organism: Schizosaccharomyces pombe
Source: Gene Ontology annotations
Aspect: molecular function
Evidence codes: NAS non-traceable author statement

Binding to a DNA region that controls the transcription of a gene by RNA polymerase III. Binding may occur as a sequence specific interaction or as an interaction observed only once a factor has been recruited to the DNA by other factors.

Complexes and other annotated entities (1):
- General transcription factor TFIIIC complex: enables, NAS PMID:23921640

Further genes annotated to more specific terms (6):
- sfc6 (transcription factor TFIIIC subunit Sfc6)
- bdp1 (transcription factor TFIIIB complex subunit Bdp1)
- sfc7 (TFIIIC subunit Sfc7)
- sfc1 (transcription factor TFIIIC subunit Sfc1)
- tbp1 (TATA-binding protein)
- brf1 (transcription factor TFIIIB subunit Brf1)

Identifier: GO:0001016
Parent terms: is a transcription cis-regulatory region binding
Child terms with annotated genes: RNA polymerase III cis-regulatory region sequence-specific DNA binding (6)
